Organism: Gallus gallus
Source: Gene Ontology annotations
Aspect: molecular function
Evidence codes: IEA electronic annotation; ISS sequence or structural similarity

Genes annotated directly (2):
- G2E3: enables, IEA; ISS
- UHRF1 (ubiquitin like with PHD and ring finger domains 1): enables, IEA

GO term: histone H3K14 ubiquitin ligase activity
Catalysis of the transfer of a ubiquitin molecule to histone 3 at the lysine-14 residue.
Identifier: GO:0140851
Synonyms: histone H3-K14 ubiquitin ligase activity; histone ubiquitin ligase activity (H3-K14 specific)
Parent terms: is a histone H3 ubiquitin ligase activity
